Organism: Homo sapiens
Source: Probes & Drugs

Targets (4):
- OPRD1 (opioid receptor delta 1): cellular pActivity 5.97
- OPRK1 (opioid receptor kappa 1): cellular pActivity 7.96
- OPRL1 (opioid related nociceptin receptor 1): cellular pActivity 7.8
- OPRM1 (opioid receptor mu 1): cellular pActivity 6.53

Compound: PD090615
